Organism: Homo sapiens
Source: miEAA, miRWalk GO mature

microRNAs (10):
hsa-miR-1-3p, hsa-miR-181a-5p, hsa-miR-183-5p, hsa-miR-186-5p, hsa-miR-26b-5p, hsa-miR-320a-3p, hsa-miR-451a, hsa-miR-744-5p, hsa-miR-769-5p, hsa-miR-877-3p

microRNA set: GO0010739 positive regulation of protein kinase a signaling cascade
